Set: RUNX1
Organism: Homo sapiens
Source: Harmonizome dataset ChEA Transcription Factor Targets (part 3 of 3)
Set type: transcription factor
Association: target gene-transcription factor associations from low-throughput or high-throughput transcription factor functional studies
Measurement: association by data aggregation
runt-related transcription factor 1. Core binding factor (CBF) is a heterodimeric transcription factor that binds to the core element of many enhancers and promoters. The protein encoded by this gene represents the alpha subunit of CBF and is thought to be involved in the development of normal hematopoiesis. Chromosomal translocations involving this gene are well-documented and have been associated with several types of leukemia. Three transcript variants encoding different isoforms have been found for this gene. [provided by RefSeq, Jul 2008] (NCBI Entrez Gene Database, 861)
Link: http://www.ncbi.nlm.nih.gov/gene/861

Genes, continued:
PYROXD2, PZP, QKI, QPCT, QRFP, QRICH2, QSER1, QSOX2, QTMAN, QTRT1, R3HCC1L, R3HDM2, RAB10, RAB11B, RAB11FIP1, RAB11FIP3, RAB13, RAB14, RAB19, RAB24, RAB25, RAB27B, RAB30, RAB31, RAB33A,
RAB33B, RAB34, RAB37, RAB38, RAB3D, RAB3GAP1, RAB3IL1, RAB40B, RAB40C, RAB43, RAB4A, RAB5A, RAB5B, RAB5C, RAB5IF, RAB7A, RAB8A, RAB8B, RAB9A, RABAC1, RABEP2, RABGAP1, RABGAP1L, RABGEF1, RABGGTB,
RABIF, RABL2A, RABL6, RAC1, RAC2, RAD1, RAD21, RAD23A, RAD23B, RAD50, RAD51AP1, RAD51B, RAD51C, RAD52, RAD54L2, RAD9B, RAG2, RAI1, RALA, RALB, RALBP1, RALGAPA2, RALGDS, RALGPS1, RAMP1,
RAMP3, RAN, RANBP1, RANBP2, RANBP3, RANBP6, RANGAP1, RAP1B, RAP1GAP2, RAP2B, RAPGEF1, RAPGEF6, RAPH1, RAPSN, RARA, RARG, RARRES2, RARS1, RARS2, RASA1, RASA2, RASA3, RASAL1, RASAL2, RASD2,
RASGRF1, RASGRP2, RASGRP4, RASL11B, RASSF1, RASSF3, RASSF4, RASSF5, RASSF6, RASSF7, RAVER1, RB1, RBBP4, RBBP5, RBBP9, RBFA, RBFOX1, RBL1, RBL2, RBM14, RBM15, RBM15B, RBM17, RBM18, RBM25,
RBM28, RBM3, RBM39, RBM4B, RBM5, RBM6, RBMS1, RBMX2, RBMXL1, RBP2, RBPJ, RBPJL, RBPMS, RBSN, RBX1, RCAN1, RCBTB2, RCC2, RCE1, RCHY1, RCN2, RCN3, RCOR1, RCOR2, RCOR3,
RCSD1, RCVRN, RD3, RDH10, RDH13, RDH5, RDX, RECQL, REEP3, REEP5, REG4, RELL1, RELT, REM1, REP15, REPIN1, RERE, RETNLB, RETREG1, RETREG2, RETREG3, REV1, REV3L, REXO2, REXO6P,
RFC2, RFC4, RFESD, RFFL, RFK, RFLNB, RFWD3, RFX1, RFX3, RFX7, RFXAP, RGCC, RGL1, RGMB, RGN, RGP1, RGS1, RGS10, RGS12, RGS13, RGS14, RGS18, RGS2, RGS3, RGS6,
RHAG, RHBDD1, RHBDD2, RHBDL1, RHBDL3, RHNO1, RHOB, RHOBTB2, RHOBTB3, RHOF, RHOG, RHOH, RHOJ, RHOQ, RHOT1, RIC1, RIC3, RIC8A, RICTOR, RIF1, RIGI, RILPL2, RIMBP3, RIMOC1, RIN1,
RIN3, RINL, RIOK2, RIOK3, RIOX1, RIOX2, RIPK1, RIPOR1, RIPOR2, RIT1, RLIM, RMC1, RMDN1, RMDN2, RMDN3, RMI1, RMI2, RMND1, RMND5A, RMND5B, RMRP, RNASE1, RNASE2, RNASE3, RNASE4,
RNASE6, RNASEH1, RNASEH2B, RNASET2, RNF121, RNF123, RNF125, RNF126, RNF130, RNF138, RNF139, RNF141, RNF146, RNF149, RNF157, RNF166, RNF168, RNF169, RNF170, RNF180, RNF187, RNF19A, RNF213, RNF216, RNF220,
RNF224, RNF24, RNF34, RNF39, RNF4, RNF40, RNF44, RNFT1, RNH1, RNLS, RNMT, RNPEP, RNPS1, RNU11, RNU4ATAC, RNU6ATAC, RNU7-1, ROMO1, RORA, RORC, RP2, RPA3, RPAIN, RPAP3, RPE,
RPGRIP1, RPIA, RPL13A, RPL13AP5, RPL14, RPL15, RPL18, RPL18A, RPL18AP3, RPL22, RPL22L1, RPL23, RPL26, RPL27A, RPL29, RPL29P2, RPL31, RPL35, RPL36AL, RPL37, RPL39L, RPL4, RPL41, RPL5, RPL7,
RPL7A, RPLP2, RPN1, RPP25, RPP40, RPRD1A, RPRM, RPS10, RPS10P7, RPS14, RPS15, RPS16, RPS17, RPS19, RPS19BP1, RPS23, RPS25, RPS26, RPS27, RPS27L, RPS29, RPS2P32, RPS3A, RPS5, RPS6KA1,
RPS6KA2, RPS6KA4, RPS6KA5, RPS7, RPS8, RPS9, RPTOR, RPUSD4, RRAGA, RRAS2, RRBP1, RREB1, RRM1, RRM2, RRM2B, RRN3, RRP1, RRP7A, RRP8, RRP9, RSAD2, RSBN1, RSBN1L, RSL24D1, RSPH1,
RSPH14, RSPH4A, RSRC1, RSRP1, RSU1, RTEL1, RTF1, RTF2, RTKN, RTL8C, RTL9, RTN1, RTN4, RTN4R, RTN4RL2, RTP3, RTP5, RTTN, RUBCN, RUFY2, RUMY1, RUNDC3A, RUNX1, RUNX2, RUNX3,
RWDD2A, RWDD4, RXFP1, RXFP3, RXRA, RXRG, RYBP, RYR1, RYR3, S100A10, S100A11, S100A4, S100A5, S100A6, S100B, S100Z, S1PR3, S1PR4, SAA4, SAAL1, SAC3D1, SACK1F, SACM1L, SACS, SAMD1,
SAMD10, SAMD12, SAMD13, SAMD3, SAMD4A, SAMHD1, SAMM50, SAMTOR, SANBR, SAP30, SAPCD1, SAR1B, SARAF, SARS2, SART3, SASH1, SASH3, SASS6, SAXO2, SBDSP1, SBF2, SBNO2, SC5D, SCAF1, SCAF11,
SCAF4, SCAF8, SCAI, SCAMP1, SCAMP2, SCAMP3, SCAMP4, SCAMP5, SCAND2P, SCAP, SCARB1, SCARB2, SCARF1, SCARNA1, SCARNA10, SCCPDH, SCD, SCD5, SCFD2, SCGB1C1, SCHIP1, SCMH1, SCML1, SCML2, SCN11A,
SCN3A, SCN9A, SCOC, SCPEP1, SCRG1, SCRIB, SCRN1, SCRN2, SCT, SCUBE1, SCUBE3, SCYL3, SDC1, SDC3, SDCCAG8, SDE2, SDF2, SDF4, SDHAF1, SDHAF2, SDHAP1, SDHB, SDK1, SDR9C7, SEC14L1,
SEC14L2, SEC14L3, SEC16B, SEC22B, SEC22C, SEC23B, SEC23IP, SEC24B, SEC31A, SEC62, SECISBP2, SECISBP2L, SEH1L, SEL1L, SELENOF, SELENOM, SELENOT, SELP, SELPLG, SEM1, SEMA3D, SEMA3G, SEMA4D, SEMA4F, SEMA6A,
SEMA7A, SENP6, SENP8, SEPHS2, SEPSECS, SEPTIN11, SEPTIN5, SEPTIN7, SEPTIN9, SERBP1, SERF2, SERGEF, SERINC2, SERP2, SERPINA7, SERPINB10, SERPINB2, SERPINB6, SERPINB8, SERPINE1, SERPINE2, SERPING1, SERTAD1, SERTAD2, SESN3,
SET, SETD1A, SETD2, SETD5, SETDB1, SETMAR, SETX, SEZ6, SF1, SF3A1, SF3A3, SF3B1, SF3B2, SF3B5, SFI1, SFR1, SFRP5, SFSWAP, SFT2D1, SFT2D2, SFT2D3, SFXN2, SFXN5, SGCB, SGF29,
SGIP1, SGK3, SGMS1, SGO1, SGO2, SGPL1, SGSH, SGSM2, SH2B1, SH2B2, SH2B3, SH2D1A, SH2D1B, SH2D3C, SH2D4B, SH2D6, SH3BGRL3, SH3BP1, SH3BP2, SH3BP5, SH3BP5L, SH3GLB1, SH3GLB2, SH3KBP1, SH3RF3,
SH3TC1, SH3TC2, SHANK3, SHC3, SHC4, SHCBP1L, SHE, SHF, SHFL, SHH, SHISA4, SHISA5, SHISA7, SHISAL1, SHISAL2B, SHKBP1, SHLD1, SHMT1, SHQ1, SHROOM2, SHROOM3, SIDT2, SIGIRR, SIGLEC10, SIGLEC5,
SIGLEC6, SIGLEC8, SIGMAR1, SIK1, SIK3, SIKE1, SIMC1, SINHCAF, SIPA1L3, SIRAL1, SIRAL2, SIRPB2, SIRPD, SIRT1, SIRT3, SIRT4, SIRT5, SIRT6, SIT1, SIVA1, SIX6, SKA2, SKAP1, SKI, SKIL,
SKP2, SLA, SLA2, SLAIN2, SLBP, SLC11A1, SLC12A6, SLC12A8, SLC12A9, SLC13A2, SLC15A3, SLC15A4, SLC16A10, SLC16A14, SLC16A3, SLC16A5, SLC16A6, SLC16A7, SLC17A2, SLC17A5, SLC17A7, SLC17A8, SLC18A2, SLC19A1, SLC19A4P,
SLC1A3, SLC1A4, SLC1A5, SLC20A1, SLC22A11, SLC22A20P, SLC22A23, SLC22A3, SLC22A5, SLC22A8, SLC24A3, SLC25A15, SLC25A18, SLC25A19, SLC25A23, SLC25A3, SLC25A33, SLC25A38, SLC25A39, SLC25A40, SLC25A45, SLC25A46, SLC25A5, SLC25A51, SLC26A11,
SLC26A5, SLC26A9, SLC27A2, SLC27A4, SLC27A6, SLC28A3, SLC29A1, SLC2A1, SLC2A3, SLC2A5, SLC2A6, SLC30A1, SLC30A6, SLC30A9, SLC31A2, SLC32A1, SLC33A2, SLC34A1, SLC34A3, SLC35A2, SLC35A4, SLC35A5, SLC35B1, SLC35B3, SLC35B4,
SLC35C1, SLC35D3, SLC35E2A, SLC35E3, SLC35E4, SLC35F5, SLC35F6, SLC35H1, SLC36A1, SLC36A2, SLC36A3, SLC37A3, SLC38A1, SLC38A10, SLC38A12, SLC38A2, SLC38A8, SLC39A10, SLC39A13, SLC39A6, SLC39A9, SLC3A2, SLC41A1, SLC41A3, SLC43A2,
SLC43A3, SLC44A1, SLC44A2, SLC44A3, SLC45A4, SLC46A1, SLC46A3, SLC48A1, SLC49A4, SLC4A1, SLC4A11, SLC4A1AP, SLC50A1, SLC52A1, SLC52A3, SLC5A3, SLC66A1, SLC66A3, SLC67A1-AS, SLC68A1, SLC6A12, SLC6A13, SLC6A14, SLC6A20, SLC6A3,
SLC6A4, SLC6A5, SLC6A6, SLC7A1, SLC7A10, SLC7A5, SLC7A5P2, SLC7A6OS, SLC7A7, SLC7A8, SLC8A1, SLC8A2, SLC9A1, SLC9A3, SLC9A5, SLC9B1, SLC9D1, SLCO1A2, SLCO2B1, SLFN14, SLIT1, SLIT3, SLK, SLPI, SLTM,
SLX4IP, SLX9, SMAD2, SMAD3, SMAD4, SMAD5, SMAD7, SMARCA2, SMARCA4, SMARCA5, SMARCAL1, SMARCB1, SMARCC1, SMARCC2, SMARCD2, SMC3, SMCO4, SMCP, SMG1, SMG5, SMG9, SMIM12, SMIM14, SMIM15, SMIM17,
SMIM5, SMPD1, SMPD2, SMPD3, SMPD4, SMUG1, SMYD3, SNAI1, SNAI3, SNAP25, SNAP29, SNAP91, SNAPC1, SNAPC2, SNAPC3, SNAPC5, SND1, SNHG10, SNHG12, SNHG15, SNHG20, SNHG7, SNORA16A, SNORA17A, SNORA26,
SNORA31, SNORA55, SNORA5C, SNORA73A, SNORA7B, SNORA80B, SNORD103A, SNORD12, SNORD1C, SNORD37, SNORD68, SNORD83B, SNORD99, SNPH, SNRNP200, SNRNP25, SNRNP27, SNRNP35, SNRNP70, SNRPA, SNRPA1, SNRPB, SNRPB2, SNRPC, SNRPD3,
SNRPE, SNRPN, SNTB2, SNTG2, SNUPN, SNURF, SNX10, SNX12, SNX14, SNX15, SNX17, SNX20, SNX27, SNX29, SNX30, SNX32, SNX5, SNX8, SOCS1, SOCS2, SOCS3, SOCS4, SOCS7, SOD2, SOHLH2,
SON, SORBS3, SORCS1, SORCS2, SORL1, SOS2, SOST, SOWAHA, SOX12, SOX17, SOX4, SOX5, SOX8, SP1, SP100, SP2, SP3, SP4, SP5, SP7, SPA17, SPACA3, SPAG16, SPAG4, SPAG6,
SPAG8, SPAG9, SPARC, SPATA13, SPATA24, SPATA31E1, SPATA4, SPATC1L, SPCS1, SPCS2, SPCS3, SPEN-AS1, SPESP1, SPG11, SPG21, SPHK1, SPI1, SPIN1, SPINK1, SPIRE1, SPIRE2, SPMIP3, SPMIP8, SPN, SPNS1,
SPOP, SPOPL, SPP1, SPPL2B, SPR, SPRED2, SPRY1, SPRY4, SPSB2, SPSB3, SPTA1, SPTAN1, SPTBN1, SPTBN4, SPTSSA, SPTY2D1, SQLE, SQSTM1, SRARP, SRBD1, SRC, SRCIN1, SRD5A1, SREBF1, SREBF2,
SREK1IP1, SRFBP1, SRGAP1, SRGAP2, SRI, SRM, SRP14, SRP54, SRP68, SRP9, SRPK2, SRRD, SRRM1, SRRT, SRSF11, SRSF3, SRSF5, SRSF6, SRSF9, SS18, SS18L2, SSB, SSBP2, SSBP3, SSBP4,
SSH1, SSH2, SSH3, SSNA1, SSR1, SSR2, SSR3, SSR4P1, SSRP1, SSTR1, SSTR2, SSUH2, SSX2IP, ST14, ST18, ST20, ST20-AS1, ST3GAL1, ST3GAL2, ST3GAL3, ST3GAL4, ST3GAL5, ST6GAL1, ST6GALNAC1, ST6GALNAC4,
ST7, ST7-AS2, ST7L, ST8SIA1, ST8SIA2, ST8SIA4, ST8SIA6, STAB1, STAG1, STAG2, STAG3, STAM, STAM2, STAMBPL1, STAP1, STARD10, STARD3, STARD4, STARD8, STAT1, STAT2, STAT3, STAT4, STAT5A, STAT5B,
STAT6, STAU1, STAU2, STEAP2, STIL, STIM1, STIM2, STING1, STIP1, STK10, STK11, STK11IP, STK16, STK17A, STK17B, STK24, STK25, STK38, STK38L, STK39, STK4, STK40, STKLD1, STMN1, STMN2,
STMN3, STN1, STOM, STOML1, STON2, STPG1, STRADB, STRBP, STRN3, STRN4, STT3B, STUM, STX11, STX16, STX18, STX1A, STX3, STX4, STXBP2, STXBP3, STXBP5, STYK1, STYX, STYXL1, SUB1,
SUCLG1, SUCNR1, SUCO, SUDS3, SUGCT, SUGP2, SUGT1, SUMF1, SUMF2, SUMO1, SUMO2, SUMO3, SUN1, SUN3, SUPT16H, SUPT20HL2, SUPT3H, SUPT4H1, SUPT5H, SUPT6H, SUPT7L, SUPV3L1, SURF4, SURF6, SUSD3,
SUSD6, SV2C, SVIL, SVIP, SWAP70, SWI5, SWSAP1, SWT1, SYAP1, SYDE2, SYK, SYMPK, SYN1, SYN3, SYNE1, SYNGAP1, SYNGR1, SYNJ1, SYNJ2, SYNM, SYNPO2, SYNRG, SYPL1, SYS1, SYT11,
SYT12, SYT14, SYT2, SYT6, SYT7, SYT8, SYTL1, SYTL2, SYTL3, SYVN1, TAAR1, TAB1, TAC4, TACC1, TACO1, TADA1, TADA2B, TAF10, TAF12, TAF13, TAF15, TAF1B, TAF5L, TAF6L, TAF8,
TAFA1, TAFA5, TAGAP, TAGLN2, TAL1, TALDO1, TAMALIN, TANC2, TANGO2, TAOK3, TAP2, TARBP2, TARS3, TAS2R39, TAS2R40, TASOR, TATDN1, TATDN3, TAX1BP1, TBATA, TBC1D1, TBC1D10B, TBC1D13, TBC1D14, TBC1D16,
TBC1D2, TBC1D20, TBC1D22A, TBC1D30, TBC1D31, TBC1D5, TBC1D8, TBC1D9B, TBCB, TBCC, TBCD, TBCEL, TBK1, TBKBP1, TBL1X, TBL1XR1, TBL3, TBPL1, TBX21, TBXA2R, TBXAS1, TC2N, TCAF1, TCAM1P, TCEA2,
TCEA3, TCEANC2, TCERG1, TCF12, TCF20, TCF3, TCF4, TCF7, TCHHL1, TCN2, TCP1, TCP11, TCP11L1, TCTA, TCTN1, TDH, TDP2, TDRD3, TDRD7, TDRKH, TEC, TECPR2, TECR, TEDC1, TEDC2,
TEF, TEKT3, TEN1, TENT4A, TENT5A, TENT5B, TENT5C, TES, TESC, TESPA1, TET1, TEX10, TEX14, TEX2, TEX30, TEX44, TEX9, TFAP2E, TFAP4, TFB1M, TFB2M, TFDP1, TFE3, TFEB, TFEC,
TFF3, TFIP11, TFPT, TFR2, TFRC, TG, TGFA, TGFB1, TGFBI, TGFBR2, TGIF1, TGM1, TGM2, TGM6, TGOLN2, TGS1, TH, THAP10, THAP12, THAP2, THAP7, THAP9, THBD, THBS1, THBS2,
THEM4, THEMIS2, THG1L, THNSL1, THOC1, THOC6, THRAP3, THRSP, THSD1, THSD4, THUMPD2, THUMPD3, TIAM1, TICAM1, TICAM2, TIE1, TIGD1, TIGD4, TIGD5, TIGD6, TIMCCP1, TIMM17A, TIMM29, TIMM44, TIMMDC1,
TIMP1, TIMP2, TIMP3, TINF2, TIPARP, TIPE2, TIPE3, TIPRL, TIRAP, TJP1, TK2, TKFC, TKT, TLCD1, TLCD3B, TLE1, TLE2, TLE3, TLE4, TLE6, TLK2, TLL2, TLN1, TLR10, TLX1,
TM2D2, TM4SF20, TM4SF4, TM6SF1, TM9SF1, TM9SF2, TM9SF4, TMBIM4, TMBIM6, TMC8, TMCC1, TMCC2, TMCC3, TMCO1, TMED10, TMED7, TMED7-TICAM2, TMED9, TMEM106A, TMEM106C, TMEM11, TMEM115, TMEM117, TMEM119, TMEM120B,
TMEM121, TMEM123, TMEM127, TMEM130, TMEM131, TMEM135, TMEM141, TMEM151A, TMEM158, TMEM164, TMEM167A, TMEM167B, TMEM168, TMEM170B, TMEM177, TMEM178A, TMEM18, TMEM183A, TMEM184A, TMEM186, TMEM187, TMEM201, TMEM203, TMEM205, TMEM208,
TMEM209, TMEM214, TMEM216, TMEM222, TMEM229B, TMEM230, TMEM236, TMEM237, TMEM242, TMEM244, TMEM25, TMEM255B, TMEM259, TMEM260, TMEM266, TMEM267, TMEM270, TMEM273, TMEM37, TMEM38A, TMEM39B, TMEM41A, TMEM41B, TMEM42, TMEM43,
TMEM44, TMEM50A, TMEM52, TMEM53, TMEM59, TMEM59L, TMEM62, TMEM65, TMEM67, TMEM68, TMEM69, TMEM71, TMEM72, TMEM74B, TMEM79, TMEM80, TMEM82, TMEM86B, TMEM87A, TMEM9, TMEM94, TMEM97, TMIGD1, TMOD2, TMOD3,
TMPO, TMPRSS13, TMPRSS7, TMPRSS9, TMSB10, TMSB4X, TMSB4XP8, TMTC2, TMTC3, TMUB2, TMX1, TMX3, TMX4, TNF, TNFAIP3, TNFRSF10B, TNFRSF10C, TNFRSF10D, TNFRSF11B, TNFRSF12A, TNFRSF13C, TNFRSF14, TNFRSF19, TNFRSF1A, TNFRSF9,
TNFSF10, TNFSF11, TNFSF14, TNFSF4, TNFSF9, TNIK, TNIP1, TNIP3, TNK1, TNK2, TNKS, TNNC1, TNNI3K, TNNT1, TNPO1, TNRC6A, TNRC6B, TNRC6C, TNS1, TNS3, TOB2, TOE1, TOGARAM1, TOGARAM2, TOLLIP,
TOM1, TOMM20, TOMM22, TOMM40, TOMM5, TOMM7, TOMM70, TONSL, TOP1, TOP2A, TOP2B, TOP3B, TOP6BL, TOR1A, TOR1AIP1, TOR1AIP2, TOR1B, TOR2A, TOX, TOX2, TP53BP1, TP53BP2, TP53I11, TP53I3, TP53INP2,
TP53RK, TPCN2, TPD52, TPD52L2, TPGS1, TPGS2, TPK1, TPM1, TPM3, TPM4, TPP2, TPPP3, TPRA1, TPRG1L, TPSAB1, TPSD1, TPST1, TPST2, TPTE2, TRABD, TRABD2A, TRAF2, TRAF3IP2, TRAF3IP3, TRAF5,
TRAF6, TRAFD1, TRAK1, TRAK2, TRAM2, TRAP1, TRAPPC10, TRAPPC11, TRAPPC2B, TRAPPC2L, TRAPPC3, TRAPPC4, TRAPPC5, TRAPPC6B, TRAPPC9, TRAT1, TRDMT1, TREH, TREM1, TREML1, TREML2, TREML4, TRERF1, TRH, TRIAP1,
TRIB1, TRIL, TRIM13, TRIM16, TRIM17, TRIM2, TRIM24, TRIM25, TRIM26, TRIM35, TRIM36, TRIM38, TRIM41, TRIM44, TRIM47, TRIM48, TRIM52, TRIM55, TRIM56, TRIM58, TRIM63, TRIM7, TRIM8, TRIO, TRIP11,
TRIP13, TRIQK, TRIR, TRIT1, TRMO, TRMT1, TRMT10A, TRMT10C, TRMT13, TRMT1L, TRMT2A, TRMT44, TRMT6, TRMT61A, TRMT61B, TRMT9B, TRMU, TRNT1, TRPC1, TRPC4AP, TRPC6, TRPM1, TRPM4, TRPM5, TRPS1,
TRPV5, TRPV6, TRRAP, TRUB2, TSACC, TSC22D1, TSC22D2, TSC22D3, TSEN15, TSEN2, TSEN34, TSEN54, TSFM, TSG101, TSHZ1, TSKU, TSLIG2, TSLIG3C, TSN, TSNARE1, TSNAX, TSNAX-DISC1, TSPAN1, TSPAN13, TSPAN14,
TSPAN16, TSPAN18, TSPAN2, TSPAN31, TSPAN32, TSPAN33, TSPAN4, TSPAN9, TSPOAP1, TSPY4, TSPYL1, TSPYL3, TSPYL4, TSR3, TSSC4, TST, TTBK2, TTC1, TTC14, TTC19, TTC33, TTC36, TTC38, TTC5, TTC7A,
TTC9C, TTI1, TTK, TTL, TTLL1, TTLL11, TTLL12, TTLL6, TTLL9, TTPAL, TTTY18, TTTY3B, TTYH1, TTYH2, TTYH3, TUBA1A, TUBA1B, TUBA1C, TUBA4A, TUBA8, TUBAL3, TUBB2A, TUBB2B, TUBB4B, TUBG1,
TUBGCP2, TUBGCP3, TUFM, TUG1, TUSC1, TWF2, TWSG1, TXK, TXLNB, TXLNG, TXN2, TXNDC11, TXNDC15, TXNDC17, TXNDC8, TXNDC9, TXNIP, TXNL4B, TXNRD1, TXNRD2, TYRO3, TYROBP, U2AF1, UAP1, UAP1L1,
UBA1, UBA2, UBA3, UBA52, UBA7, UBAC1, UBALD1, UBALD2, UBAP1, UBAP2, UBASH3A, UBB, UBC, UBE2B, UBE2D2, UBE2E1, UBE2E3, UBE2F, UBE2H, UBE2I, UBE2J1, UBE2J2, UBE2L3, UBE2M, UBE2O,
UBE2Q1, UBE2Q2P1, UBE2QL1, UBE2S, UBE2V1, UBE2W, UBE2Z, UBE3B, UBE3C, UBE4B, UBFD1, UBIAD1, UBL5, UBL7, UBLCP1, UBQLN1, UBR3, UBR4, UBTF, UBXN10, UBXN11, UBXN2A, UBXN4, UBXN7, UCHL5,
UCKL1-AS1, UCN3, UCP2, UFD1, UFSP1, UFSP2, UGCG, UGDH, UGGT1, UGGT2, UGP2, UHMK1, UIMC1, ULK2, ULK4, ULK4P3, UMODL1, UMODL1-AS1, UNC119B, UNC13A, UNC50, UNC5A, UNC5CL, UNC79, UNC93B1,
UNG, UNK, UPF2, UPF3A, UPK2, UPP1, UPP2, UQCC3, UQCC4, UQCR10, UQCRC1, UQCRH, URB2, UROC1, USE1, USF1, USF2, USH1G, USO1, USP1, USP10, USP14, USP15, USP16, USP18,
USP20, USP22, USP28, USP3, USP30, USP31, USP32, USP34, USP36, USP37, USP39, USP4, USP40, USP42, USP44, USP45, USP48, USP5, USP6NL, USPL1, UST, UTP11, UTRN, UTS2B, UVRAG,
UVSSA, UXS1, UXT, VAC14, VAMP1, VAMP2, VAMP8, VANGL1, VANGL2, VAPA, VAPB, VASH1, VASP, VAT1, VAV1, VAV2, VAV3, VCF1, VCL, VCP, VCPIP1, VCPKMT, VDAC2, VDR, VEGFA,
VEGFC, VEZF1, VEZT, VHL, VIL1, VIM, VIPAS39, VIRMA, VKORC1, VMA22, VMP1, VNN2, VOPP1, VPREB1, VPS13A, VPS13B, VPS13D, VPS16, VPS26A, VPS26C, VPS29, VPS33A, VPS33B, VPS35L, VPS36,
VPS37A, VPS37B, VPS37C, VPS39, VPS41, VPS45, VPS4B, VPS50, VPS53, VPS72, VPS8, VPS9D1, VRK1, VRK2, VRK3, VSIG10L, VSIR, VSX1, VTA1, VWCE, WAS, WASF1, WASF3, WASH3P, WASHC4,
WASL, WBP1L, WBP2, WDCP, WDFY1, WDFY2, WDFY3, WDHD1, WDR1, WDR13, WDR18, WDR24, WDR27, WDR35, WDR36, WDR4, WDR41, WDR44, WDR45B, WDR46, WDR5, WDR53, WDR54, WDR59, WDR6,
WDR7, WDR70, WDR75, WDR77, WDR81, WDR82, WDR88, WDR90, WDR93, WDSUB1, WEE1, WIPF1, WIPI2, WNK1, WNK4, WNT10A, WNT3A, WNT5B, WNT7B, WNT9A, WRNIP1, WSB1, WT1, WTAP, WWC2-AS2,
WWOX, WWP2, WWTR1, XAF1, XBP1, XCR1, XDH, XIRP1, XK, XKR5, XKR6, XKR7, XKR8, XKR9, XPA, XPC, XPNPEP2, XPO1, XPO6, XPR1, XRCC4, XRN1, XRRA1, XTBD1, XXYLT1,
XYLT1, YBEY, YBX1, YBX3, YDJC, YES1, YIF1A, YIF1B, YIPF6, YJU2, YLPM1, YPEL1, YPEL3, YPEL5, YTHDC2, YTHDF1, YWHAB, YWHAG, YWHAH, YWHAH-AS1, YWHAQ, YWHAZ, YY1, YY2, ZBED4,
ZBED5, ZBP1, ZBTB1, ZBTB10, ZBTB11, ZBTB16, ZBTB17, ZBTB18, ZBTB2, ZBTB20, ZBTB3, ZBTB34, ZBTB35, ZBTB37, ZBTB39, ZBTB4, ZBTB41, ZBTB45, ZBTB46, ZBTB49, ZBTB7A, ZBTB7B, ZBTB8A, ZBTB8B, ZBTB9,
ZC2HC1C, ZC3H10, ZC3H12A, ZC3H12C, ZC3H14, ZC3H15, ZC3H3, ZC3H4, ZC3H6, ZC3H7A, ZC3HAV1, ZCCHC10, ZCCHC14, ZCCHC2, ZCCHC24, ZCCHC4, ZCCHC7, ZCCHC8, ZCCHC9, ZCWPW1, ZDHHC11, ZDHHC13, ZDHHC19, ZDHHC22, ZDHHC3,
ZDHHC5, ZDHHC7, ZDHHC8BP, ZFAND3, ZFAS1, ZFAT, ZFC3H1, ZFHX4, ZFP1, ZFP28, ZFP36L2, ZFP90, ZFP91, ZFP91-CNTF, ZFPL1, ZFPM1, ZFPM2, ZFR2, ZFTRAF1, ZFYVE27, ZFYVE28, ZFYVE9, ZGPAT, ZHX1, ZHX2,
ZIM2, ZKSCAN1, ZKSCAN2, ZKSCAN8, ZMAT4, ZMIZ1, ZMPSTE24, ZMYM4, ZMYM6, ZMYND10, ZMYND19, ZMYND8, ZNF10, ZNF12, ZNF133, ZNF136, ZNF140, ZNF142, ZNF143, ZNF148, ZNF160, ZNF174, ZNF175, ZNF180, ZNF181,
ZNF184, ZNF200, ZNF207, ZNF219, ZNF221, ZNF224, ZNF225, ZNF23, ZNF230, ZNF233, ZNF239, ZNF24, ZNF251, ZNF274, ZNF276, ZNF277, ZNF281, ZNF287, ZNF292, ZNF295-AS1, ZNF296, ZNF3, ZNF318, ZNF326, ZNF329,
ZNF331, ZNF333, ZNF334, ZNF335, ZNF337, ZNF33A, ZNF33B, ZNF341, ZNF354A, ZNF366, ZNF367, ZNF37A, ZNF383, ZNF384, ZNF395, ZNF397, ZNF398, ZNF407, ZNF408, ZNF416, ZNF418, ZNF420, ZNF426, ZNF436, ZNF438,
ZNF442, ZNF444, ZNF446, ZNF451, ZNF460, ZNF469, ZNF470, ZNF48, ZNF487, ZNF497, ZNF500, ZNF501, ZNF507, ZNF511, ZNF512B, ZNF513, ZNF516, ZNF518A, ZNF527, ZNF529, ZNF532, ZNF541, ZNF542P, ZNF543, ZNF547,
ZNF550, ZNF554, ZNF557, ZNF558, ZNF561, ZNF562, ZNF564, ZNF566, ZNF568, ZNF569, ZNF573, ZNF580, ZNF583, ZNF584, ZNF585B, ZNF586, ZNF589, ZNF592, ZNF608, ZNF609, ZNF621, ZNF627, ZNF629, ZNF639, ZNF648,
ZNF652, ZNF653, ZNF664, ZNF665, ZNF674, ZNF683, ZNF687, ZNF688, ZNF69, ZNF691, ZNF692, ZNF700, ZNF704, ZNF706, ZNF707, ZNF710, ZNF716, ZNF729, ZNF740, ZNF749, ZNF75A, ZNF767P, ZNF768, ZNF771, ZNF784,
ZNF787, ZNF791, ZNF8, ZNF815P, ZNF829, ZNF837, ZNF839, ZNF879, ZNF91, ZNHIT3, ZNRD2, ZNRF1, ZNRF2, ZNRF3, ZNRF4, ZP3, ZPR1, ZRANB3, ZSCAN10, ZSCAN2, ZSCAN21, ZSCAN22, ZSCAN23, ZSCAN25, ZSCAN31,
ZSCAN32, ZSCAN5A, ZSWIM6, ZSWIM7, ZYG11B, ZYX
